Progenitor-like angiogenesis-promoting cell, Blood
Homo sapiens, CellMarker 2.0

Papers: Segregation of late outgrowth endothelial cells into functional endothelial CD34- and progenitor-like CD34+ cell populations. Angiogenesis 2014 (PMID 25269667)
Tissue: Blood
Condition: normal

Marker genes (1):
- CD34 (CD34 molecule): experiment (PMID 25269667)
